Perioral eczema
Homo sapiens, Human Phenotype Ontology gene annotations

A type of eczema that occurs in the lips and perioral area.

Identifier: HP:0011127
Synonyms: Eczema around the mouth
Parent terms: is a Eczematoid dermatitis

Genes with this phenotype in their diseases (2):
- HLCS (holocarboxylase synthetase): Holocarboxylase synthetase deficiency (ORPHA:79242, very frequent)
- NCF4 (neutrophil cytosolic factor 4): granulomatous disease, chronic, autosomal recessive, cytochrome b-positive, type 3 (OMIM:613960, 1/1)
